Gene set: autophagosome (GO:0005776)
Species: Caenorhabditis elegans
Database: WormEnrichr library GO Cellular Component AutoRIF
Set type: genes linked to the term through PubMed papers that mention both

Genes (50):
- aak-2 (5'-AMP-activated protein kinase catalytic subunit alpha-2)
- alfa-1 (ALS/FTD Associated gene homolog)
- atg-18 (Autophagy-related protein 18)
- atg-2 (Autophagy-related protein 2)
- atg-7 (Ubiquitin-like modifier-activating enzyme ATG7)
- atg-9 (Autophagy-related protein 9)
- bec-1 (Beclin homolog)
- cps-6 (Endonuclease G, mitochondrial)
- cup-5 (Polycystin cation channel PKD1/PKD2 domain-containing protein)
- daf-16 (Forkhead box protein O)
- daf-2 (Insulin-like receptor subunit beta;Protein kinase domain-containing protein;receptor protein-tyrosine kinase)
- dnc-1 (Dynactin subunit 1;Dynein associated protein domain-containing protein)
- eat-3 (Dynamin-like GTPase OPA1, mitochondrial)
- epg-2 (Ectopic P granules protein 2)
- epg-3 (Ectopic P granules protein 3;Transmembrane protein 49)
- epg-5 (Ectopic P granules protein 5)
- epg-6 (Ectopic P granules protein 6)
- epg-8 (MRG domain-containing protein)
- epg-9 (Autophagy-related protein 101)
- exp-1 (Gamma-aminobutyric acid receptor exp-1)
- fzo-1 (Transmembrane GTPase fzo-1)
- hlh-30 (Helix-loop-helix protein 30)
- hyl-1 (Ceramide synthase hyl-1;TLC domain-containing protein)
- hyl-2 (Ceramide synthase hyl-2)
- idi-1 (isopentenyl-diphosphate Delta-isomerase)
- ikke-1 (Inhibitor of nuclear factor kappa-B kinase epsilon subunit homolog 1)
- kin-1 (cAMP-dependent protein kinase catalytic subunit)
- lagr-1 (putative ceramide synthase lagr-1)
- lgg-1 (Protein lgg-1)
- lgg-2 (Protein lgg;Protein lgg-2)
- mev-1 (Succinate dehydrogenase cytochrome b560 subunit, mitochondrial)
- mtm-3 (Phosphatidylinositol-3,5-bisphosphate 3-phosphatase MTMR3)
- mxl-2 (Max-like protein homolog 2)
- nhr-62 (NR LBD domain-containing protein;Nuclear hormone receptor family member nhr-62)
- ogt-1 (UDP-N-acetylglucosamine--peptide N-acetylglucosaminyltransferase;protein O-GlcNAc transferase)
- oxi-1 (Ubiquitin-protein ligase E3B)
- pha-4 (Defective pharyngeal development protein 4)
- rab-3 (Ras-related protein Rab-3)
- rab-5 (small monomeric GTPase)
- rab-7 (Ras-related protein Rab-7a)
- rad-23 (UV excision repair protein RAD23)
- skn-1 (BZIP domain-containing protein;Protein skinhead-1)
- snap-29 (Soluble NSF attachment protein 29)
- spr-4 (Suppressor of presenilin protein 4)
- sqst-1 (ZZ-type domain-containing protein)
- unc-120 (Serum response factor homolog)
- unc-51 (Serine/threonine-protein kinase unc-51)
- vps-34 (Phosphatidylinositol 3-kinase catalytic subunit type 3)
- vps-39 (CNH domain-containing protein;Vacuolar protein sorting-associated protein 39 homolog)
- wdr-46 (WD repeat-containing protein 46)
